# NAD+ synthase (glutamine-hydrolyzing) activity

Organism: Homo sapiens
Source: Gene Ontology annotations
Aspect: molecular function
Evidence codes: EXP inferred from experiment; IBA biological aspect of ancestor; IEA electronic annotation; IMP mutant phenotype

Catalysis of the reaction: deamido-NAD+ + L-glutamine + ATP + H2O = L-glutamate + AMP + diphosphate + NAD+ + H+.

Genes annotated directly (1):
- NADSYN1 (NAD synthetase 1): enables, EXP PMID:12547821; IMP PMID:31883644; IEA; IBA

Identifier: GO:0003952
Synonyms: NAD synthase (glutamine-hydrolyzing) activity
Parent terms: is a carbon-nitrogen ligase activity, with glutamine as amido-N-donor
